Set: PMC8168470-Table 5.xlsx-Casp-4 GSDMS down-GSE89225-breastC
Species: Homo sapiens
Database: Enrichr library Rummagene signatures
Study: PMC8168470, GSE89225
Set type: gene sets mined from supplementary tables of open-access papers
Resource: https://rummagene.com/

Labelled down (20):
- SPON2 (spondin 2)
- APOBR (apolipoprotein B receptor)
- TBCD (tubulin folding cofactor D)
- LAIR2 (leukocyte associated immunoglobulin like receptor 2)
- HBD (hemoglobin subunit delta)
- CALR (calreticulin)
- LAIR1 (leukocyte associated immunoglobulin like receptor 1)
- CBR3 (carbonyl reductase 3)
- LRP1 (LDL receptor related protein 1)
- FHL1 (four and a half LIM domains 1)
- HBB (hemoglobin subunit beta)
- FKBP5 (FKBP prolyl isomerase 5)
- CD44 (CD44 molecule (IN blood group))
- MYLK (myosin light chain kinase)
- CREG1 (cellular repressor of E1A stimulated genes 1)
- NDRG2 (NDRG family member 2)
- CAPG (capping actin protein, gelsolin like)
- GSTM3 (glutathione S-transferase mu 3)
- QPCT (glutaminyl-peptide cyclotransferase)
- DSC1 (desmocollin 1)
